Transcription factor: ZSCAN2 (zinc finger and SCAN domain containing 2)
Species: Homo sapiens
Database: ChEA3 tissue library, hematopoietic
Content: genes co-expressed with the factor in samples of this tissue

Co-expressed genes (300):
MRPS36P4, OR10H2, PRDM12, AC080125.1, GBP7, RPL12P7, IGHMBP2, LZIC, RPL18AP7, RNF6, FYRD1, XXYAC-YM21GA2.1, ZNF107, GBP4, RP11-332E4.1, RIPOR2, AANAT, NFYAP1, JMJD1C, ASS1P10, UGP2, HMGB3P10, RP11-651P23.2, IL15, RP11-335L23.2,
IDI1, MORC2, HMGN2P10, SIN3B, CPLANE1, NUP58P1, BMS1P15, GRAP, RP11-345P4.6, SNURF, RP11-430C1.2, CALHM6, NAPA, LGALS7B, CDC42P2, RP11-545E8.1, ZSWIM7, RP11-778J16.2, SLC35E2A, UBN1, RP4-758J24.4, MCHR2, SNRPN, AL078584.1, LL22NC03-80A10.6,
AC007906.1, MESTP1, GPR45, THUMPD1P1, GDNF, PTENP1, STX3, GAPDHP64, DNAJC8P1, CTSLP2, ATG12, RP13-88F20.1, USP1, CKAP2P1, PBOV1, NSUN2, RDH14, SOX4, TMPRSS2, XPR1, RP11-419M24.4, AL590235.1, GAN, GHR, AC007237.2,
RPS7P14, KSR2, ELP2, AP003068.18, IGSF9, DPM3, RPL9P31, AC017081.1, AC017081.3, DGCR5, SAP18P2, RP1-283E3.4, RPS16P8, RP11-157J24.1, TM4SF18, SMG1P1, SRSF11, MYO16, AC109815.2, GRAMD2A, CCDC137, RPS4Y2, RP11-69L16.6, SAP18, RP11-440D17.2,
RP1-52D1.1, MYT1L, ATP1B4, SEC62, GRM6, ACTG1P17, GUK1, RP11-941H19.2, PPIAP32, TLE1, IL18BP, DNAJC17, MYH7B, PRSS40A, TLE4, CCDC38, SEPTIN4, RASSF6, Z97634.3, RPL7P39, RPS7P11, PMS2P3, GPR137C, FTLP8, ZMYM2,
RP11-260N14.1, CDC42P6, PDP2, KCNC2, DNAJC8, ZNF747, OMA1, RIMKLB, NOS1, CLCC1, RP11-354K4.1, MAST1, GIPR, SHPRH, RPS11P6, RP11-7F18.1, CEACAM19, GLB1L3, TRPV3, PITPNM3, INO80C, DNAAF6, FAAP20, CDH12, CCDC24,
AL023875.1, DCBLD1, EFHD1, ECSIT, RMND5B, MROH7-TTC4, MIR9-1HG, NIFKP4, TPO, CD2AP, ITIH5, LCTL, F2RL3, RP6-159A1.2, ELF2, BACH1, P3H4, SCN3B, C5AR2, TMPRSS11B, IQCC, SLC1A6, C3orf70, MRLN, SNRNP27,
CIAO3, C2orf92, GALR1, TMEM150B, LDHAP1, DIMT1, RP11-269C4.1, SLC25A41, RP11-157L3.11, RP11-953B20.2, ACOT11, CHIC2, ASGR1, SYT17, IGHVII-23-1, CA5A, TGM5, IRF2BPL, CDKL5, C6orf141, RP11-286N22.8, SVOP, EPHB2, GRIN2B, AC005281.1,
ANXA8, CTC-281F24.3, PROM2, PTGR2, RP11-317N8.4, ZNF738, HMGB1P15, AL645728.1, GFOD2, C19orf44, CLIP1, ADAMTS4, ATP6V1G1, RGS17, SYP, CTD-2036J7.1, RWDD2A, RNLS, RPL15P3, XKR5, ZNF483, ZRSR2, PDE4C, RPL18AP8, CCN6,
ZNF283, PATE4, LRTOMT, SMG1P4, SCRG1, RERG, UBE2E3, CAPS, RP11-459A10.1, KCNJ5, HMGN2P46, EPS15P1, DNAAF1, NACAP5, ANKRD16, VPREB1, RP11-74M13.4, ZSWIM6, ROCK1, RP11-112N19.1, KIRREL3, POPDC1, NUDT22, MTHFD2P1, GALNT9,
SGK3, NOP58, RAB36, LMLN, AVIL, CECR2, TTC39C, MACROD2, SRGAP3, RP11-137N23.1, GAPDHP32, GPR157, PCDH11Y, PLXDC1, TP53, SNCAIP, TAPT1, RP11-4M23.4, RP11-448N11.2, EML1, FER1L5, DAPK2, KIR3DX1, UFC1, GABRA2,
PAK3, AC024560.3, LDLRAD1, RPL7P37, RP11-229P13.2, C5orf63, HAVCR1, OVOS2P, MCRIP1, RP1-6P5.2, SLC4A8, HYAL1, RRP15, PTCH1, RP11-111M22.2, COLEC12, RPS7P5, ABCC6, FAM151B, BORCS8, PEX11G, TLR10, ZNF225, KCNE1, NUDT9
